Cell type: Amex_171, allen brain
Species: Homo sapiens
Database: Human Reference Atlas ASCT+B tables
Located in: hippocampal gyrus (formation)
Organ: allen brain
References: Siletti, Kimberly et al. 2022. "Transcriptomic diversity of cell types across the adult human brain." bioRxiv. https://doi.org/10.1101/2022.10.12.511898; https://doi.org/10.1101/2022.10.12.511898

Gene markers (3):
- LINC01876 (long independently transcribed non-coding RNA 1876)
- CTD-2058B24.2
- RP11-60A8.1
